Transcription factor: TEAD4 (TEA domain transcription factor 4)
Organism: Homo sapiens
Source: UniBind robust binding sites (part 1 of 4)
Method: ChIP-seq peaks with a well-placed motif match, within 1000 bases of a transcription start site; from most of the collection's experiments

Genes with a site, most supported first (10585):
EPHA2, ENSG00000227959, PHACTR4, ENSG00000227832, RN7SL600P, GS1-204I12.4, PTPN14, IRF2BP2, ZMYND11, AVPI1, TSPAN4, SVIP, AC006299.1, EIF3M, ARHGEF17-AS1, LRP6, WBP11, C12orf60, AC009509.2, LOC124902923, HDAC7, KRT8, CTDSP2, MIRLET7IHG, AC048341.2,
CFAP54, WSB2, LATS2, AJUBA, THBS1, ZNF609, UBL7, UBL7-DT, AC020978.4, APRT, KCTD11, CUEDC1, PRR11, SKA2, CLTC, AC091271.1, MYL12A, AP005329.3, MYL12B, MYL12-AS1, IER2, ZNF181, AC020910.5, PPP1R13L, POLR1G,
MATN3, AC022210.2, HM13-AS1, ENSG00000289895, AL161937.1, LINC01275, CFAP298, CFAP298-TCP10L, TXNRD2, GAS2L1, LOC105372988, CELSR3, ENSG00000228350, LAMB2, POC1A, LOC105374088, AMOTL2, RCHY1, THAP6, PAPSS1, WWC2, WWC2-AS2, SH3TC2, MIR584, SH3TC2-DT,
H4C8, ENSG00000289447, CCN2, LINC01013, CDK6-AS1, TRIP6, MIR6875, ENSG00000228393, CREB3L2, ENSG00000253330, AP001330.1, DNAJB5, DNAJB5-DT, AL133477.3, NR4A3, RAD23B, DYNC2I2, ENSG00000236751, ENSG00000228750, TMEM200B, NFYC, CCN1, CNN3, ENSG00000203804, ENSG00000289457,
S100A16, SLC39A1, AL358472.4, LOC102723834, RBM17, PFKFB3, PFKFB3-AS1, MIR1915HG, MIR1915, ACTA2-AS1, LDB1, NOLC1, SMNDC1, SMC3, DEAF1, EIF3F, ENSG00000289518, AC124276.1, UEVLD, IFTAP, RAG2, ARAP1, STARD10, RAB30, PANX1,
YAP1, ENSG00000287245, BCL9L, DPAGT1, ENSG00000289124, ENSG00000289223, TEAD4, AC007655.1, AC004241.4, SMARCC2, AC073896.4, CRY1, HPD, RSRC2, KNTC1, ENSG00000258503, ENSG00000260899, TMEM265, KIFC3, GSE1, SPAG7, AC004771.4, AC118755.1, TRAF4, SLFN12,
KRT15, HEXIM2-AS2, ENSG00000263293, SNORD104, SNHG25, SNORA50C, ENSG00000281311, ENSG00000227036, AP000864.1, ENSG00000267530, LOC101928450, LINC01775, KANK3, ENSG00000267598, GTPBP3, ENSG00000267375, BCAM, DBP, RRAS, ZBTB45, AC144450.1, E2F6, EHBP1, GULP1, ENSG00000289002,
AC124861.1, LINC01730, GINS1, SLC12A5, RIPOR3-AS1, MIR4756, RCAN1, ITGB2, CCDC12, DAG1, CLDND1, CLDND1-AS1, ZBTB11, ZBTB11-AS1, ENSG00000240006, ZBTB38, RASA2, SSR3, VEPH1, PRKCI, MCCC1, DNAJB11, TBCCD1, RPS3A, HMGB2,
ENSG00000288728, DAB2, ENSG00000289699, ENSG00000249689, DIAPH1, LCP2, LNC-LBCS, H2AC4, H3C2, PDSS2, ENSG00000289851, SYNJ2, LINC02983, COXFA4, AC007029.1, ENSG00000227014, ANLN, MATCAP2, ENSG00000188185, ENSG00000224547, SRI, IFRD1, ENSG00000224897, REPIN1, ABCB8,
AC087269.3, TRAM1, LACTB2-AS1, ATAD2, LURAP1L-AS1, HRCT1, LINC01503, DHRS3, AC254633.1, ENSG00000288927, LINC02783, SNHG12, SNORA16A, TINAGL1, ENSG00000229167, ENSG00000234784, SLC25A24, AL359258.2, ENSG00000280186, ENSG00000288835, COP1, ENSG00000236021, LHX4, LMOD1, RBBP5,
LAMB3, ENSG00000235371, LGALS8, HEATR1, ENSG00000289994, LINC00707, ENSG00000285988, ITGB1-DT, DKK1, PRKG1-AS1, KIFBP, TACC2, CHST15, ZNF214, NLRP14, LINC02547, MIR3161, NEAT1, ENSG00000278144, ENSG00000290057, MALAT1, AP000769.2, LTBP3, FOLR1, PICALM,
YAP1-DT, MSANTD4, MIR4492, MIR100HG, ETS1, MIR6090, SCNN1A, ATF7IP, PPFIBP1, LIMA1, CBX5, PAWR, RNU4-41P, PTPN11, PARP2, AL355075.4, RPPH1, ENSG00000258457, ENSG00000259132, RN7SL3, PAPLN, CHST14, CTDSPL2, ENSG00000259595, MAPK6,
MAPK6-DT, ENSG00000260173, CD2BP2, ENSG00000260219, ENSG00000260459, AC099314.1, ALOXE3, TNFAIP1, IFT20, VTN, AC010761.2, ERBB2, KRT19, CAVIN1, ETV4, DUSP3, GRN, AC027801.1, DLX4, RNF43, TRIM37, LOC124904039, APPBP2, ENSG00000259349, HELZ,
H3-3B, UNK, MIR4738, TGIF1, ENSG00000262001, RIOK3, CDH2-AS1, PHLPP1, SERPINB8, LOC105372165, HSBP1L1, AC005391.1, CDC37, MIR1181, GIPC1, WTIP, AXL, ZNF234, ENSG00000289428, CEACAM16-AS1, NECTIN2, SIX5, KPTN, ENSG00000268061, TMEM143,
RRM2, AC104695.4, RTN4, C2orf42, VAMP8, IGKV6D-41, RBMS1, MIR4785, FIGN, ENSG00000254552, PNKD, MAB21L4, AL359916.1, NANP, ZNF337-AS1, ENSG00000279253, TGIF2, DLGAP4-AS1, ENSG00000227702, PDXK, TBC1D22A, LMCD1, ENSG00000227110, RPL32, NKIRAS1,
GBE1, ENSG00000239828, NAA50, ATP6V1A, AC108693.2, SLC49A4, HSPBAP1, ENSG00000289086, AP2M1, MAP3K13, SLC2A9-AS1, HSPA4L, LINC02615, ENSG00000287226, RAI14, OSMR, ENSG00000249740, GPX8, AC008522.1, PHAX, TGFBI, BRD8, KIF20A, RBM22, CLTB,
ENSG00000230438, GCNT2, PHACTR1, RNU6-263P, TCP11, LINC02537, TPBG, ENSG00000286875, AL627422.2, SUN1, FBXL18, DAGLB, ENSG00000004866, ST7-OT4, ST7-AS1, ENSG00000273571, ENSG00000273596, ENSG00000288635, ENSG00000274500, ENSG00000278055, CHCHD3, RNU6-92P, PSD3-AS1, DUSP4, LINC03042,
NBN, FLJ46284, PCAT2, IPPK, ERCC6L2-AS1, ERCC6L2, MSANTD3, PALM2AKAP2-AS1, CNTRL, SLC25A25, TBL1X, LINC01203, IQSEC2, PLS3-AS1, IL13RA1, MTMR1, GNB1, BX284668.6, ENSG00000290122, KLHDC7A, ENSG00000158747, MICOS10, MICOS10-DT, ENSG00000270136, CNKSR1,
MED18, RCC1, SNHG3, ENSG00000291138, CDKN2C, ANKRD13C, ANKRD13C-DT, USP33, LINC01361, ZNF326, ENSG00000228175, CDC7, BCAR3, SLC44A3-AS1, AGL, DBT, ENSG00000230287, CTTNBP2NL, MIR6736, S100A10, RGS5, SLC19A2, Z99572.1, TNNT2, ELF3,
TBCE, LOC124904559, LINC02774, NLRP3, ENSG00000238266, LINC00706, ENSG00000285845, ENSG00000289920, ENSG00000235410, OTUD1, AL512603.2, Y_RNA, ENSG00000234811, ITGB1, AL138760.1, LOC101928994, EIF4EBP2, MICU1, IFIT1, NT5C2, CD151, SBF2, AC013762.1, CD59, ENSG00000255443,
AC090692.3, CD82, SLC39A13, ENSG00000255146, FAM111A, FAM111A-DT, LOC100422399, AP001363.2, PPP1R14B, PPP1R14B-AS1, SERPINH1, CASP4, TMPRSS13, ENSG00000289553, ENSG00000255045, LINC02098, LTBR, C12orf57, RNU7-1, U47924.2, LINC00612, A2M-AS1, LINC02366, EMP1, ARHGDIB,
BICD1, BICD1-AS1, NR4A1, TNS2, TNS2-AS1, HNRNPA1, ENSG00000289154, MBD6, DDIT3, B4GALNT1, MSRB3, BEST3, GAS2L3, GPN3, FAM216A, MIR4472-2, HSPB8, SIRT4, COQ5, RNY1P1, WBP4, GMPR2, NEDD8, NEDD8-MDP1, STXBP6,
PYGL, LINC02331, ENSG00000289290, ENSG00000239544, BATF, IRF2BPL, AC007686.3, STON2, AL049775.2, LINC02280, CEP170B, AC018904.2, SMAD3, STRA6, ABHD17C, RHBDF1, PRSS22, AC003965.2, TRIDDENT, MIR365A, YPEL3, YPEL3-DT, DCTPP1, ADGRG1, ENSG00000260650,
TRADD, FBXL8, SLC12A4, MIR22, EMC6, TAX1BP3, ARRB2, PLSCR3, AC113189.1, MIEF2, NATD1, LASP1, ACLY, TUBG2, HEXIM1, AC142472.1, ENSG00000267446, BRIP1, WIPI1, UNC13D, CYGB, MXRA7, SEPTIN9, RALBP1, AP005432.2,
AP005264.1, TUBB6, ENSG00000289624, SETBP1, TCF4, NEDD4L, LINC01910, CIRBP, AC092068.2, CCDC159, ZNF69, ENSG00000269693, SYDE1, FXYD5, NFKBID, SARS2, MRPS12, PLEKHG2, EID2, PVR, PPP1R15A, SPACA6, ENSG00000232098, SH3YL1, LINC01954,
MIR3681HG, EFR3B, RNA5SP89, RNU6-951P, ACYP2, MTIF2, PPP4R3B-DT, PPP4R3B, EFEMP1, PNO1, DNAAF10, ENSG00000280037, VAMP5, ENSG00000289077, ZC3H6, ENSG00000237753, DARS1, DARS1-AS1, RND3, PSMD14-DT, CYBRD1, CAVIN2, ENSG00000233766, CFLAR, ENSG00000223725,
KANSL1L, ASB18, LOC100289473, SNX5, MGME1, KAT14, CSE1L, CSE1L-DT, DYRK1A, AP001437.1, AP001437.2, BID, HMGXB4, APOL2, CDC42EP1, LOC124905119, ENSG00000197182, XPC, LSM3, NR1D2, CTNNB1, AC006058.1, ENSG00000280435, LRRC2-AS1, ALS2CL,
RASSF1, RASSF1-AS1, ADPRH, ENSG00000272967, ENSG00000275348, TPRA1, ENSG00000214289, AC117383.1, ENSG00000290079, PLD1, IGF2BP2, ENSG00000197099, EIF4A2, TBC1D14, RFC1, N4BP2, RBM47, ENSG00000289761, CDS1, PKD2, AC131944.1, SPRY1, JADE1, SH3D19, TENM3,
TTC33, PELO-AS1, ENSG00000248846, S100Z, EPB41L4A-AS3, MCC, ZNF474, ENSG00000247311, RAPGEF6, HSPA4, AC113410.4, LARP1, AC008676.1, AC008429.3, DSP, DSP-AS1, TFAP2A-AS2, JARID2-AS1, ENSG00000289981, HMGN4, ZSCAN31, ENSG00000225914, SNRPC, MAPK14, SRF,
EFHC1, DST, RNU6-411P, ENSG00000218698, DSE, PKIB, ECHDC1, HIVEP2, STXBP5-AS1, UNC93A, CRPPA, HDAC9, POLR1F, AC004549.1, GGCT, NUDCD3, PPIA, POR, MIR4651, IMMP2L, ENSG00000243243, ATP6V1F, FLNC-AS1, ATP6V0A4, TMEM139,
PRKAG2, LINC02950, ENSG00000275386, PLEKHF2, SDC2, MATN2, AZIN1, ENSG00000289653, HAS2-AS1, PVT1, ZNF16, SMARCA2, PDCD1LG2, RIGI, LOC101926948, CCDC107, RMRP, APBA1, AL162412.1, ENSG00000289123, FGD3, MIRLET7A1HG, PTCH1, CTNNAL1, ENSG00000259953,
ENSG00000228933, DDX3X, PRPS1, AL590822.1, LOC124903824, MEGF6, RNF207, ENSG00000226944, EIF2S3P1, KIF1B, CASZ1, UQCRHL, STPG1, RPS6KA1, SNORA73B, TAF12, AL360012.1, RNU11, TRAPPC3, INPP5B, ENSG00000235549, MACF1, TMEM125, IPO13, ENSG00000288573,
LOC107984948, ENSG00000233664, NDC1, LOC101926907, PATJ, NEXN, NEXN-AS1, DNAJB4, AC103591.3, TLCD4, NTNG1, ENSG00000289612, CSDE1, ATP1A1, ANXA9, S100A11, ATP8B2, LOC124904686, LMNA, MEF2D, NES, TOMM40L, DUSP12, ENSG00000285622, MRPS14,
DENND1B, ENSG00000224260, HHAT, CENPF, KCTD3, TGFB2, ENSG00000232480, LINC02817, CDC42BPA, C1orf198, ENSG00000223393, NTPCR, LINC01348, RPL23AP23, RN7SL148P, KIF26B, ENSG00000288922, MAP3K8, ENSG00000289874, AL359546.1, HNRNPF, ANK3, AL592430.2, TYSND1, DNAJC9,
DNAJC9-AS1, AC067750.1, BMPR1A, ENSG00000288844, STN1, ITPRIP, MXI1, SYT8, COX6CP5, LOC124902827, SWAP70, LOC124902629, ENSG00000289919, MIR6124, AC009806.1, RRAS2, RPS13, HTATIP2, MIR3973, ENSG00000243802, SLC39A13-AS1, RN7SKP192, AP003064.2, SLC25A45, ENSG00000279243,
PPP6R3, ENSG00000260877, CCND1, ANO1, RNF121, XNDC1N, XNDC1N-ZNF705EP-ALG1L9P, FCHSD2, PAAF1, COA4, PRCP, MRE11, ANKRD49, MAML2, MMP10, TEX12, IFT46, ENSG00000263873, CHEK1, ENSG00000288907, ST3GAL4, ENSG00000254842, CCDC77, ING4, AC125494.1,
RPS20P29, ENSG00000255958, RPL13AP20, AC009511.2, CCNT1, FAM186A, SLC11A2, IGFBP6, RARG, PRR13, ENSG00000257379, IL23A, NAB2, ENSG00000256083, MIR1252, LINC02410, BLTP3B, BLTP3B-DT, CORO1C, VHRT, ZCCHC8, AC127002.2, RILPL1, ZNF140, TEX26-AS2,
STARD13, AL627232.1, ENSG00000229473, NEK5, MBNL2, ENSG00000285448, COL4A2-AS1, ING1, MCF2L, ZNF219, TMEM253, SUPT16H, LOC107984643, ENSG00000256221, ENSG00000259003, ENSG00000259054, PRMT5, PRMT5-DT, MIR6076, SAV1, ENSG00000289866, PLEKHG3, LOC107984709, PTGR2, ENSG00000258653,
COQ6, FAM161B, ENSG00000259687, PTPN21, DGLUCY, CCDC88C, ENSG00000258446, CCDC88C-DT, ZNF839, AL132712.1, TJP1, AC022613.2, ENSG00000215296, AC009268.3, MEIS2, AC078909.1, TMEM87A, GANC, ZNF106, SHF, SLC28A2-AS1, AC051619.11, LOC124900354, ANXA2, TPM1,
KIF23, KIF23-AS1, ENSG00000245750, THSD4, NR2E3, PKM, MORF4L1, ST20-MTHFS, ENSG00000288604, IL16, EFL1, ENSG00000289704, ENSG00000259702, MSLN, PRSS27, PAQR4, TRAP1, DNAAF8, ANKS3, NFATC2IP, ENSG00000238045, CTF1, MYLK3, ENSG00000246898, RIPOR1,
LINC01572, ZFHX3, CMIP, OSGIN1, ANKRD11, YWHAE, ENSG00000280254, PFN1, KIF1C, NLRP1, ENSG00000279812, CHRNB1, ZBTB4, PIGL, B9D1, MIR365BHG, CCL2, LOC101929494, ENSG00000279199, WIPF2, AC018521.3, SLC35B1, AC015795.1, PDK2, AC004584.1,
DDX5, AXIN2, PITPNC1, SLC16A5, ITGB4, AC100791.1, LMTK1, HGS, ARL16, METRNL, NAPG, ENSG00000279629, SMAD4, AC090409.1, RTTN, LOC105372180, PLPP2, PSPN, SLC25A23, PNPLA6, MAP2K7, AC010336.1, TIMM44, AC010336.8, RAB11B,
MIR4999, RAB11B-AS1, ZNF439, ZNF763, ZSWIM4, ENSG00000279198, CHERP, AC008764.6, MRPL34, MVB12A, AC010319.3, IQCN, ENSG00000266904, ZNF56P, PROSER3, SPINT2, C19orf33, ECH1, HNRNPL, COQ8B, FBXO46, DMPK, SLC1A5, TMEM160, MAMSTR,
NTF4, AC008687.3, ENSG00000283663, FUZ, MED25, MYADM, ENSG00000228323, KLF11, AC099344.2, AC009486.1, TTC32, ENSG00000271991, CIB4, CCDC121, GPN1, LGALSL, ENSG00000223935, C1D, SMANTIS, TET3, TTC31, CCDC142, DNAH6, ST3GAL5, EIF2AK3,
RPIA, ZNF514, ZNF2, ENSG00000289685, LINC01191, IWS1, GPR39, MGAT5, CCNT2, ENSG00000224043, HNMT, AC013437.1, LYPD6B, LINC02478, METTL21A, LOC105373888, DAW1, ENSG00000183514, COPS7B, PDE6D, AL034548.1, IDH3B, ENSG00000228293, RIN2, AL121761.1,
CFAP61, CRNKL1, ENSG00000289875, AL121583.1, NCOA3, TPD52L2, ENSG00000290226, AP001596.1, MAP3K7CL, ENSG00000288266, BRWD1, ENSG00000255568, LINC00112, LINC00479, ENSG00000289322, AP000355.1, ENSG00000231369, Z82244.1, HMOX1, ENSG00000288777, ENSG00000287236, MFNG, LGALS1, DDX17, MRTFA,
A4GALT, MKRN2OS, THRB, ENSG00000228791, PDCD6IP, PDCD6IP-DT, ZBTB47, ENSG00000230084, CCR3, SEMA3B, SLMAP, ATXN7, SCAANT1, MAGI1, RN7SL418P, FOXP1, TBC1D23, ZBED2, PHLDB2, TMPRSS7, PLXNA1, MGLL, TMCC1, MSL2, PXYLP1,
PLS1, U2SURP, U2SURP-AS1, IQCJ-SCHIP1, KPNA4, KRT8P12, SPTSSB, ACTRT3, AC078802.1, TNIK, ENSG00000279673, LINC02015, AC112907.3, BCL6, ENSG00000289331, ENSG00000290021, LPP, LPP-AS2, ENSG00000233058, ZNF141, ENSG00000248564, ENSG00000251535, AC079140.6, IDUA, AC025539.1,
LNX1, REST, UTP3, G3BP2, USO1, PRDM8, HELQ, MRPS18C, C4orf36, DAPP1, CYP2U1, NDST3, BLTP1, ANKRD50, AC097658.3, ARHGAP10, AC080078.1, ENSG00000279450, ENSG00000250106, AMACR, ENSG00000289791, PAIP1, LINC02118, ENSG00000248884, FAM169A,
IQGAP2, F2RL1, ENSG00000289924, WDR41, ENSG00000251675, FAM151B, FAM151B-DT, RHOBTB3, GLRX, ELL2, CAST, PJA2, LOC124900192, ENSG00000248752, MIR3936, PURA, LOC124900193, SMIM3, THG1L, FABP6, CCNG1, ENSG00000254186, LMAN2, ENSG00000248996, TGILR,
JARID2, RNF144B, ZNF391, ENSG00000289467, ENSG00000290051, HCG15, PRR3, GNL1, TUBB, ITPR3, PPIL1, ENSG00000290034, VEGFA, LRRC1-DT, RAB23, MIR2113HG, ATG5, REV3L, TRAF3IP2-AS1, AL355881.1, CITED2, ADGRG6, ADAP1, ENSG00000273084, ETV1,
DGKB, CYCS, CREB5, PLEKHA8, FKBP9, LUARIS, AC004870.2, TNS3, ENSG00000218586, CCT6A, PSPH, BCL7B, SEMA3C, DMTF1, DMTF1-AS1, ATP5MF, ATP5MF-PTCD1, MCM7, TRAPPC14, SND1-IT1, TRBV30, ENSG00000289938, ZYX, FAM131B-AS2, MIR6892,
ENSG00000270729, ENSG00000290095, DLC1, TNFRSF10B, TNFRSF10B-AS1, CLU, LETM2, PLAT, ENSG00000254131, PKIA, PIP4P2, RNF19A, LOC124901990, SLEAR, KLF10, NUDCD1, ENY2, SYBU, AC016405.2, PTK2, DENND3-AS1, ADCK5, ZNF252P-AS1, ZNF252P, PLGRKT,
BNC2, MTAP, ENSG00000264545, NFX1, ENSG00000279608, BANCR, SMC5, ENSG00000268364, ANXA1, NXNL2, ENSG00000229694, ENSG00000290644, CTSV, RNF20, PGAP4, TMEM245, PALM2AKAP2, LCN2, AL353803.4, GPSM1, DKFZP434A062, SEC16A, C9orf163, ENSG00000228459, ENSG00000229083,
ZFX, UBA1, FIRRE, L29074.1, SKI, ENSG00000227589, ENSG00000289914, SPSB1, MTHFR, NPPB, MIIP, KAZN, CLCNKB, FBXO42, USP48, LINC00339, LINC01635, ENSG00000289694, GALE, CLIC4, ENSG00000289452, TENT5B, SMPDL3B, ENSG00000229388, AL357500.1,
LINC01778, ZMYM6, ZMYM1, ENSG00000271741, ZMYM4, STK40, LSM10, MEAF6, ARTN, DYNLT4, BTBD19, ENSG00000290041, KLHL27, MAST2, RAD54L, TMEM59, TCEANC2, MIR4781, ENSG00000233203, ENSG00000237352, ENSG00000271200, ATG4C, DNAI4, MIER1, ENSG00000289394,
CTH, FUBP1, ADGRL2, SYDE2, DDAH1, AC092807.2, AC092807.3, KYAT3, RBMXL1, GBP3, LRRC8C, LRRC8C-DT, ENSG00000271949, ENSG00000224093, CDC14A, EXTL2, AC104506.1, SLC30A7, GPSM2, CFAP276, RAP1A, LINC02884, RHOC, ENSG00000261595, ENSG00000224167,
SLC16A1, ENSG00000226419, LRIG2, LRIG2-DT, MIR942, BOLA1, ADAMTSL4, POGZ, S100A2, DCST1-AS1, RXFP4, AL590666.4, AIM2, OR10J6P, LOC127814295, CREG1, GPR161, Z97198.1, PRDX6, PRDX6-AS1, ENSG00000270084, ZBTB37, GAS5, RABGAP1L, RASAL2,
ENSG00000228918, LINC01686, LAMC2, GLRX2, ENSG00000229747, LINC00862, INAVA, PHLDA3, ADORA1, KISS1, NUAK2, MIR135B, EIF2D, ENSG00000271680, C4BPB, CD34, AL356310.1, FLVCR1, FLVCR1-DT, CAPN2, LOC101927143, EPHX1, MIR1182, ENSG00000289377, LGALS8-AS1,
COX20, BX323046.2, ENSG00000229112, ZNF695, SFTA1P, SUV39H2, ENSG00000272853, HACD1, KIAA1217, LINC02652, SVIL, ENSG00000233190, RNU6ATAC11P, CEP164P1, ARHGAP22, ARID5B, HERC4, VSIR, CHST3, ASCC1, ANAPC16, MIR4676, ADK, SAMD8, ZMIZ1-AS1,
ANXA11, ACTA2, IFIT2, LOC124902477, IFIT3, ANKRD1, PIK3AP1, ARHGAP19, PYROXD2, COX15, CUTC, ENSG00000285932, CWF19L1, ENSG00000231188, OLMALINC, ENSG00000289301, KAZALD1, NFKB2, TRIM8, ENSG00000272933, ENSG00000166272, BORCS7, ENSG00000270316, AL358790.1, SFR1,
LOC105378482, RNU6-709P, PDZD8, FAM204A, LINC00867, LINC02930, FAM53B, JAKMIP3, RASSF7, LMNTD2, CTSD, AC068580.1, ENSG00000250644, PHLDA2, PGAP2, TRIM6, TRIM6-TRIM34, TRIM34, CAVIN3, LOC101927825, PPFIBP2, TEAD1, GTF2H1, LINC02742, CSTF3,
CSTF3-DT, ENSG00000284969, PRDM11, LARGE2, NUP160, OSBP, ENSG00000255139, STX3, PRPF19, ENSG00000257052, LOC101927495, FADS1, MIR1908, LINC02733, STIP1, ENSG00000289486, CATSPERZ, RPS6KA4, RASGRP2, CAPN1, CDC42EP2, ENSG00000289259, SIPA1, CFL1, MUS81,
ENSG00000254596, RHOD, CLCF1, ENSG00000256514, AP003419.3, ENSG00000255606, CAPN5, CLNS1A, CCDC90B, ENSG00000255234, HIKESHI, RDX, APOA1, USP2-AS1, USP2, ENSG00000254892, ENSG00000149557, LOC105369558, ARHGAP32, ZNF123P, LINC02873, KDM5A, NINJ2, NINJ2-AS1, TIGAR,
AKAP3, NDUFA9, ENSG00000255639, ENSG00000269968, IFFO1, NOP2, ZNF705A, ENSG00000256004, BCL2L14, APOLD1, AC007527.1, ERP27, AC022509.3, SSPN, TM7SF3, KLHL42, MANSC4, FAR2-AS1, ENSG00000274293, ALG10B, RAPGEF3, TMEM106C, ENSG00000279840, TMT1A, ENSG00000257649,
SCAT2, ITGA5, TMT1B, DNAJC14, TMEM198B, PMEL, MYL6, NABP2, PAN2, COXFA4L2, ENSG00000280320, LOC105369187, RPL21P18, TMBIM4, ENSG00000228144, GRIP1, DYRK2, AC022511.1, NUP107, LOC100507250, AC090109.1, ATXN7L3B, AC025257.1, GLIPR1L1, AC121761.2,
ENSG00000257839, NAP1L1, CSRP2, AC124784.1, AC074031.1, DUSP6, MIR5700, METAP2, USP44, GLT8D2, RASAL1, CFAP73, AC069209.1, AC069209.2, P2RX4, ENSG00000280138, VPS37B, KMT5A, AC145423.3, SKA3, MRPL57, MTIF3, UBE2L5, BRCA2, ZAR1L,
PDS5B, LINC00445, FREM2, COG3, RUBCNL, SUCLA2, NUDT15, ITM2B, ENSG00000176124, DLEU2, ENSG00000275559, ENSG00000276089, VPS36, ENSG00000234421, DIAPH3, PCDH20, LMO7, LMO7-AS1, FBXL3, MYCBP2-AS1, AC001226.1, AL158064.1, PCCA, ENSG00000274605, NALCN,
TEX30, TUBGCP3, LOC101929718, CHD8, THTPA, TINF2, ENSG00000289979, RNU6-7, RNU6-8, NPAS3, PPP2R3C, PRORP, ENSG00000258790, MBIP, AL132857.1, LINC00639, ATL1, ENSG00000258537, GMFB, ATG14, CCDC198, ENSG00000258427, SIX4, PPP2R5E, ENSG00000261242,
AKAP5, HSPA2, FUT8, ENSG00000276116, PALS1, ENSG00000289626, ENSG00000280073, SRSF5, COX16, AC004817.3, PSEN1, NPC2, ISCA2, JDP2, ENSG00000259319, FLVCR2, NRXN3, FBLN5, CCNK, SETD3, YY1, WARS1, WDR25, TEDC1, CYFIP1,
ENSG00000259300, FMN1, LINC01852, BUB1B, ENSG00000137843, MFAP1, FRMD5, TMOD3, TLN2, CLN6, ENSG00000260007, AC027088.2, ENSG00000235420, ULK3, SIN3A, ENSG00000278991, HYKK, AC023302.1, AC021739.5, KIF7, U7, MAN2A2, AC022523.1, TTC23, ATP6V0C,
PKMYT1, ZSCAN10, NAA60, ENSG00000263212, LOC105371062, ENSG00000288935, AC009121.4, CPPED1, UQCRC2, AC092119.2, SULT1A2, SULT1A1, PRRT2, ENSG00000280893, AC012645.4, DNAJA2, DNAJA2-DT, RBL2, AC009102.1, PSME3IP1, ENSG00000289415, CDH3, CDH3-AS1, PHLPP2, AC009097.4,
DHX38, TXNL4B, PKD1L2, AC009148.1, ENSG00000197943, COTL1, PIEZO1, AC135782.3, ENSG00000272911, CTNS, SHPK, ENSG00000262304, P2RX5, P2RX5-TAX1BP3, ALOX15, INCA1, SNORD118, AC135178.4, ZNF18, ENSG00000289910, HS3ST3A1, MIR1288, SNHG29, ENSG00000277108, LOC124903940,
SREBF1, FLII, AC124066.1, MAPK7, ALDH3A1, SPECC1, MAP2K3, PIPOX, CRLF3, ENSG00000278977, ENSG00000280245, RASL10B, AC006449.1, PIP4K2B, GRB7, KRTAP2-3, KRTAP4-6, NKIRAS2, PLEKHH3, AARSD1, AC068234.3, NFE2L1, NFE2L1-DT, TOM1L1, MIR4729,
WFDC21P, TANC2, AC005972.3, SMARCD2, CEP95, RPL38, JPT1, SLC25A19, LLGL2, SRP68, TMC6, TK1, AFMID, ENSG00000267737, SOCS3-DT, TIMP2, AC100791.3, EIF4A3, ACTG1, PTPRM, LOC124904242, AFG3L2, AC106037.3, AC027449.1, DTNA,
SMAD7, LOC105372143, SEC11C, BSG, ENSG00000267751, FSTL3, CNN2, ARHGAP45, ENSG00000290068, PTPRS, TRIP10, GPR108, SNAPC2, ZNF699, ENSG00000267370, MRPL4, TMED1, C19orf38, TMEM205, RAB3D, ZNF823, ZNF491, AC008543.5, ENSG00000257355, ZNF878,
ENSG00000213297, ZNF625, ZNF442, ZNF709, ENSG00000269755, ZNF791, ZNF490, TRMT1, YJU2B, RFX1, AC022098.4, ENSG00000141858, NDUFB7, AP1M1, AC020911.3, B3GNT3, IFI30, ENSG00000268892, RPSA2, AC008798.2, LSR, ACTN4, FBXO17, AC010605.1, PRX,
SERTAD1, AC010271.2, ITPKC, SMG9, APOE, ENSG00000279407, HIF3A, MIR3191, ENSG00000278999, LMTK3, FUT1, PRMT1, MYBPC2, ZNF175, ENSG00000289967, ZNF432, AC011468.5, ZNF611, ZNF321P, CDC42EP5, EPS8L1, ZNF324, TMEM18, RNASEH1, RNASEH1-DT,
ENSG00000286905, ENSG00000236008, KCNF1, ROCK2, AC113608.2, AC008164.1, FAM228B, MEMO1, SOCS5, ENSG00000222005, MSH2, LOC105369165, CIMIP6, XPO1, UGP2, NFU1, ALMS1, RTKN, GGCX, RNF181, ENSG00000288858, RNU2-63P, LOC105374852, LINC01849, RPL31,
MRPS9-AS1, SEPTIN10, SOWAHC, AC017002.6, AC073257.1, LINC01823, ERCC3, AC068282.1, FAM168B, AC018678.1, ENSG00000228236, GPD2, WDSUB1, PLA2R1, COBLL1, NOSTRIN, ERICH2, ENSG00000234350, CHRNA1, ENSG00000234663, CCDC150, ENSG00000282836, SPATS2L, MPP4, LOC100419679,
CRYGC, VWC2L, MARCHF4, RNA5SP120, AC114803.1, AC008281.1, AC062015.1, MIR1244-1, KCNJ13, RAB17, RAB17-DT, KLHL30, PDYN-AS1, SLC4A11, AL109976.1, AP5S1, LRRN4, CST5, HM13, ASXL1, EPB41L1, DLGAP4, AL109614.1, JPH2, OSER1,
OSER1-DT, ADA, AL118522.1, LOC101927377, ENSG00000289329, PELATON, PARD6B, SALL4, LINC01429, LOC105372703, ENSG00000272259, AJ009632.2, AP001442.1, AP001439.1, CYYR1-AS1, LINC00189, TIAM1, IFNAR2, IFNAR1, ENSG00000289238, RUNX1-AS1, ENSG00000159216, CHAF1B, ENSG00000205622, C2CD2,
HSF2BP, RRP1B, KRTAP10-12, SSR4P1, DGCR8, CRKL, IGLV9-49, LINC01638, LIMK2, Z82215.1, MYH9, C1QTNF6, GCAT, RPL3, SNORD43, RPL4P6, PACSIN2, TTLL12, WNT7B, LOC124905134, ENSG00000235159, ENSG00000289044, ITPR1, ITPR1-DT, IL17RE,
CIDECP1, ENSG00000228242, ANKRD28, TOP2B, MIR4442, RBMS3, DYNC1LI1, ACAA1, AC092053.2, POMGNT2, KIAA1143, KIF15, ENSG00000288718, PTH1R, IP6K2, APEH, GNAI2, PPM1M, TWF2, TASOR, IL17RD, FAM107A, PTPRG, PRICKLE2, MAGI1-IT1,
AC114401.1, AC021660.4, ST3GAL6, ENSG00000239445, TMEM45A, PCNP, AC117509.1, IGSF11, AC126182.3, ZNF148, ENSG00000289324, RPL32P3, ATP2C1, ENSG00000249820, DZIP1L, MRAS, FAIM, ENSG00000288585, PLOD2, HPS3, AADACP1, AC117394.2, ENSG00000289885, MME, RSRC1,
MECOM, MYNN, AC061708.1, AC007953.1, FXR1, POLR2H, MAGEF1, LOC107986163, ENSG00000232874, AC117469.1, FAM43A, ACAP2, LINC00885, ENSG00000289219, PCYT1A, ENSG00000232065, FGFR3, AL121750.1, AFAP1, CLNK, ZCCHC4, SLC34A2, RBPJ, AC110790.1, KLHL5,
LINC00682, LOC107986281, CHIC2, ENSG00000287534, CCNG2, FRAS1, ANXA3, HERC3, TIGD2, CCSER1, MIR3684, BDH2, ARSJ, LOC105377378, ARLN, INTU, ENSG00000145391, SCOC, IL15, AC093599.1, C4orf46, TMEM192, CBR4, ENSG00000251445, HPF1,
WDR17, WWC2-AS1, ACSL1, SORBS2, AC107050.1, LINC02236, CCT5, LOC124900637, ENSG00000250629, OXCT1, MTREX, DHX29, IL6ST, IL6ST-DT, PLK2, FCHO2, ENSG00000272081, ENSG00000289639, CERT1, POLK, ENSG00000250574, THBS4-AS1, ZCCHC9, CKMT2-AS1, COX7C,
MEF2C-AS2, ARSK, SKIC3, ENSG00000250362, LINC00492, PAM, PDZPH1P, FER, YTHDC2, ENSG00000249494, TNFAIP8, LOX, PPIC, ENSG00000249996, LINC02240, LOC105379158, KIF3A, ENSG00000280104, SEC24A, SAR1B, CTNNA1, CTNNA1-AS1, ECSCR, ENSG00000279686, PCDHGB9P,
ENSG00000228737, DELE1, ARHGEF37, ENSG00000270612, ENSG00000253660, ENSG00000253348, STC2, RNF44, CDHR2, NSD1, RACK1, SNORD95, AL357054.4, GMDS, GMDS-DT, PSMG4, ENSG00000219992, AL034376.2, MCUR1, LOC105374971, NRSN1, RIPOR2, ZSCAN9, SCAND3, LINC00533,
TRIM15, IER3, VARS2, TCF19, CCHCR1, ENSG00000288587, SPDEF, OARD1, PRICKLE4, BYSL, MED20, ENSG00000288721, CCND3, UBR2, CENPQ, MMUT, PRIM2, MIR30A, COL12A1, LOC124901509, HMGN3, AL359693.1, MTRES1, FOXO3, ENSG00000229276,
ENSG00000228624, HDDC2, PTPRK, ENSG00000289190, AKAP7, STX7, SGK1, IFNGR1, SF3B5, GRM1, ENSG00000236591, ARID1B, LINC02901, MAP3K4, RNU6-730P, RPS6KA2-IT1, RPS6KA2, AC147651.3, LFNG, CYTH3, ZNF12, MIOS, ENSG00000272894, AC006482.1, STEAP1B-AS1,
GPNMB, TAX1BP1, TAX1BP1-AS1, CPVL, FKBP14, MTURN, LOC105375216, ENSG00000196295, AC004691.1, FLJ20712, RNU7-35P, ENSG00000290107, GRB10, RNF138P2, ENSG00000280890, CRCP, LOC100996437, SBDS, SRRM3, ENSG00000237620, CACNA2D1, RPL7P30, AKAP9, ENSG00000278388, COL1A2-AS1,
SERPINE1, MYL10, AC004917.1, DOCK4, HRAT17, ENSG00000279086, CAV2-DT, FLNC, SMO, LINC-PINT, MKLN1, CALD1, CYREN, AC083862.3, CREB3L2-AS1, LOC124900243, SVOPL, EPHA1, EPHA1-AS1, OR2F2, ZNF398, ENSG00000239911, ENSG00000288985, AC018398.1, AC022784.2,
MIR3926-1, MIR3926-2, ENSG00000253257, RHOBTB2, LOXL2, AC025871.2, ENSG00000289853, THAP1, ENSG00000286837, ASPH, MIR4470, PDE7A, ARFGEF1, ARFGEF1-DT, C8orf34, RPS5P5, LOC100419762, LOC124906712, OXR1, ZHX2, ENSG00000272384, MYC, ENSG00000229140, CYRIB, ENSG00000253720,
LOC124902027, DNAAF11, ENSG00000289316, VPS28, KANK1, KDM4C, CDKN2B, AL451137.2, UBAP2, RN7SKP114, ENSG00000288949, ATOSB, GNE, GRHPR, ZBTB5, SHB, TJP2, TLE4, DAPK1, LINC01508, LOC105379829, AL158071.4, MIR548AU, AOPEP, AL157936.1,
ENSG00000158169, CDC14B, PTBP3, RGS3, TNFSF15, CDK5RAP2, AL162724.1, RABEPK, FPGS, ST6GALNAC4, GOLGA2, SWI5, SPTAN1, LOC101929270, SET, ENSG00000236146, LOC124900275, REXO4, CLIC3, TOR4A, STS, NHS, SH3KBP1, ZFX-AS1, FUNDC1,
AL591503.1, ENSG00000270497, FAAH2, OGT, CLDN2, TMEM255A, HS6ST2, ZNF185, ENSG00000260081, CCNQ, FLNA, IKBKG, PERM1, ISG15, HES4, RNF223, C1orf159, AL139246.4, PRXL2B, ENSG00000289610, ICMT-DT, PLEKHG5, AL034417.4, RERE, CENPS,
CENPS-CORT, AL139424.1, AGTRAP, MFN2, AL096840.2, TMEM51, TMEM51-AS1, ENSG00000235084, ENSG00000237301, ENSG00000224459, SRARP, HSPB7, AL451042.1, SZRD1, SDHB, ALDH4A1, IFFO2, LOC124903871, AL139254.3, LUZP1, ENSG00000289014, SRSF10, MTFR1L, AL020996.1, PAQR7,
SLC30A2, AL391650.2, CATSPER4, CEP85, LIN28A, DHDDS, TRNP1, SLC9A1, MAP3K6, ENSG00000231468, SNORD99, PTPRU, FABP3, KHDRBS1, TSSK3, FAM229A, SYNC, S100PBP, YARS1, AK2, PHC2, ZSCAN20, GJB4, ADPRS, MNMIP1,
EPHA10, YRDC, C1orf122, POU3F1, MIR3659HG, ENSG00000284623, AKIRIN1, LOC130932201, AL356379.2, ENSG00000272145, LOC100418723, FOXJ3, CDC20, CDC20-DT, ELOVL1, SLC6A9, RNU5D-1, PLK3, RNU5E-6P, UROD, LINC01144, DMBX1, MOB3C, PDZK1IP1, RPL21P25,
C1orf185, BTF3L4, ORC1, PRPF38A, ZYG11A, CZIB, CZIB-DT, USP24, PRKAA2, TACSTD2, NFIA, RNU7-123P, ROR1-AS1, CACHD1, PDE4B, GNG12-AS1, GNG12, ST6GALNAC3, PTGFR, AL353651.1, SPATA1, GNG5, LINC01555, ODF2L, AL121989.1,
EVI5, F3, ENSG00000288736, LINC01776, PLPPR4, LOC124904580, PALMD, RNPC3, RNPC3-DT, STXBP3, SORT1, AHCYL1, LOC124900436, BCL2L15, HIPK1, HIPK1-AS1, OLFML3, RNVU1-23, AC241644.3, RNVU1-27, H2AC20, H2BC21, H2AC21, ENSG00000285554, CIART,
ENSG00000289041, AL590133.1, S100A12, S100A1, S100A13, FDPS, RUSC1, RUSC1-AS1, MEX3A, SEMA4A, NAXE, AL590666.3, MRPL24, IGSF8, F11R, TSTD1, ENSG00000270149, ENSG00000228917, B4GALT3, RGS4, MGST3, ENSG00000227907, STYXL2, Z99943.1, ENSG00000250762,
ATP1B1, GORAB-AS1, C1orf105, SUCO, DARS2, CENPL, RC3H1, RC3H1-DT, RABGAP1L-DT, C1orf220, RALGPS2, ENSG00000273062, ABL2, KIAA1614, ENSG00000226570, C1orf21, C1orf21-DT, RNF2, ENSG00000232212, ZNF101P2, CAMSAP2, MROH3P, RNPEP, ENSG00000234678, PTPN7,
ENSG00000228288, AC098934.4, ZC3H11A, ZBED6, BLACAT1, NUCKS1, ENSG00000285417, IKBKE, C1orf116, CAMK1G, ENSG00000203706, RNU5A-8P, AL034351.3, RCOR3, LPGAT1, LPGAT1-AS1, DTL, INTS7, LINC02608, VASH2, ANGEL2, SMYD2, GPATCH2, SPATA17, RAB3GAP2,
MTARC2, ENSG00000234476, AC092811.1, AC099066.1, LIN9, TRIM11, AL139288.1, H2BC27P, RAB4A, RAB4A-AS1, EGLN1, MAP3K21, ENSG00000289057, TOMM20, SNORA14B, MAP1LC3C, AL662889.1, RPL7AP82, OR14A2, WDR37, PFKP, ENSG00000242147, MCM10, PHYH, SEPHS1,
ENSG00000289585, ENSG00000234091, COMMD3, COMMD3-BMI1, AL355501.1, MPP7, EPC1, ENSG00000233825, NRP1, CREM, MARCHF8, ENSG00000289299, HMGB1P50, CSTF2T, LOC105378305, AC051618.1, TFAM, FAM13C, ENSG00000289834, EGR2, RUFY2, SGPL1, ENSG00000289738, PSAP, ENSG00000223428,
AC012560.1, SFTPD, PLAC9, FAS, PANK1, PANK1-AS1, KIF20B, AL157400.3, KIF11, SLC35G1, PLCE1, HELLS, ARHGAP19-SLIT1, DNMBP, CHUK, ENSG00000227492, LZTS2, KAZALD1-DT, OGA, KCNIP2-AS1, GBF1, ACTR1A, ENSG00000229256, SH3PXD2A-AS1, CFAP58
